heart formation (GO:0060914)
Danio rerio, FishEnrichr library GO Biological Process 2018

Set type: genes annotated to a Gene Ontology biological process

Genes (11):
yap1, mef2cb, fn1b, fn1a, lft2, glrx2, atp1a1a, mespaa, cemip2, mef2ca, mef2d
